Disease: developmental and epileptic encephalopathy 4
Species: Caenorhabditis elegans
Database: Alliance of Genome Resources disease annotations
Description: A developmental and epileptic encephalopathy characterized by onset of tonic seizures in early infancy and severely impaired psychomotor development that has material basis in heterozygous mutation in the STXBP1 gene on chromosome 9q34.1.
Identifier: DOID:0080436
Synonyms: DEE4; early infantile epileptic encephalopathy 4; EIEE4; STXBP1-related disorder
Parent terms: is a early infantile epileptic encephalopathy; is a autosomal dominant disease; is a developmental and epileptic encephalopathy
Evidence codes: IEA electronic annotation

Associated genes (1):
- unc-18 (Acetylcholine regulator unc-18): implicated via orthology, IEA based on Rop (Dme), STXBP1 (Hsa)
